Phenotype: peroxisomal transport: decreased (hydrogen peroxide)
Species: Saccharomyces cerevisiae S288C
Database: Saccharomyces Genome Database phenotype annotations
Parent terms: is a peroxisomal transport: decreased

Genes whose perturbation gives this phenotype (2):
- DOA4 (ubiquitin-specific protease DOA4): null, classical genetics, decreased import of peroxisomal matrix marker GFP-PTS1 in oleic acid-induced cells under conditions  PMID:21665945
- UBP15 (ubiquitin-specific protease UBP15): null, classical genetics, decreased import of peroxisomal matrix marker GFP-PTS1 in oleic acid-induced cells under conditions  PMID:21665945
